GO term: maintenance of epithelial integrity, open tracheal system
Species: Drosophila melanogaster
Database: Gene Ontology annotations
Description: Ensuring that tracheal tubes in an open tracheal system maintain their epithelial structure during the cell shape changes and movements that occur during the branching process.
Identifier: GO:0035160
Synonyms: maintenance of tracheal epithelial integrity
Parent terms: is a epithelial structure maintenance; is a regulation of tube architecture, open tracheal system
Aspect: biological process
Evidence codes: IGI genetic interaction; IMP mutant phenotype

Genes annotated directly (13):
- rhea (rhea): involved in, IMP PMID:16720877
- rho (rhomboid): involved in, IMP PMID:16831830
- Egfr (Epidermal growth factor receptor): involved in, IMP PMID:16831830
- mew (multiple edematous wings): involved in, IGI with if PMID:16720877
- shg (shotgun): involved in, IMP PMID:16831830
- peb (pebbled): involved in, IMP PMID:10694415
- IKKepsilon (I-kappaB kinase epsilon): involved in, IMP PMID:16887350
- if (inflated): involved in, IGI with mys PMID:16720877
- cv-c (crossveinless c): involved in, IMP PMID:16831830
- Mkp3 (Mitogen-activated protein kinase phosphatase 3): involved in, IMP PMID:16831830
- Lac (Lachesin): involved in, IMP PMID:14681183
- mys (myospheroid): involved in, IMP PMID:16720877
- M6 (M6): involved in, IMP PMID:32857972
